GO term: pyrimidine dimer repair by nucleotide-excision repair
Species: Gallus gallus
Database: Gene Ontology annotations
Description: The repair of UV-induced T-T, C-T, and C-C dimers by the recognition and removal of the damaged DNA strand from the DNA helix as an oligonucleotide. The small gap left in the DNA helix is filled in by the sequential action of DNA polymerase and DNA ligase.
Identifier: GO:0000720
Parent terms: is a nucleotide-excision repair; is a pyrimidine dimer repair
Aspect: biological process
Evidence codes: IEA electronic annotation

Genes annotated directly (1):
- SIRT1 (sirtuin 1): involved in, IEA
